Organism: Homo sapiens
Source: ChIP-Atlas target genes
Method: ChIP-seq peaks within 1 kb of the transcription start site, averaged over public experiments; at most 1,000 genes are listed

Genes ranked by mean peak score (1000):
SHC2, IRF3, BCL2L12, JTB, SH3PXD2A, OTOP3, ATMIN, ATP7B, ALG11, AARS2, TAOK3, FABP5, FZR1, SPECC1, DYNC2H1, TBP, PSMB1, GAB2, KDM8, UTS2B, CCDC50, RPAIN, NUP88, DIXDC1, EPB41L5,
SFR1, LGR5, PHTF1, USP47, VCP, BASP1, ELP1, ABITRAM, SPAST, HNF4G, DHRS4, ZNF608, BRI3BP, POU2F1, PIM1, CENPV, SMARCB1, SLC23A2, TXNDC12, BTF3L4, ETFDH, C4orf46, ZFHX2, SLC29A1, STAT5B,
SKA2, PRR11, UTP3, CPLX2, NR2F6, TOP2B, EXOSC5, BCKDHA, KCNS1, MGST3, EIF4E, CD300A, RIF1, TMEM161A, THAP4, ATG4B, C3orf86P, APOB, RPS11, RBM48, PEX1, TANGO6, KCNH7, FBXO21, VTN,
SARM1, TAF4, C8A, THAP10, LRRC49, CRADD, TTC39C, LAPTM4B, KDM5D, TMEM237, SCUBE3, ZNF423, ATP5F1B, TTI2, PFKM, ATAD2, SAFB2, SAFB, NOLC1, NFIA, HSPH1, SLC25A12, MYH7B, GSS, CUX1,
HNF4A, SHF, ADH1A, CEP78, KRT8, CSTF1, AURKA, CNIH1, SLC2A2, LAMTOR1, CCDC38, AMDHD1, CXXC5, FOXP1, ST3GAL6, GDAP1, CMTM8, SPSB1, ANK3, NINL, LDLR, AP3M2, SIPA1L2, AMBP, SH3PXD2B,
PARD6B, SLC25A25, NAIF1, ZNF286A, INSM2, CDH12, SHH, PIK3CD, MMD, YBX1, MRO, FNBP4, CRB1, ACSS3, SART3, ISCU, NEFL, LIN7A, ZNF2, CCT8, IQSEC1, ING5, EGFR, IL15RA, RNF128,
CXCL3, ACVR1, AMT, VAX2, BRD3OS, POLR2D, COPS7A, NTRK1, INSRR, PATZ1, MPND, CYLD, USP37, CNOT9, NCOA6, MAPK4, NOTCH1, NUP85, PGBD2, TBL1X, ATF1, SUMF2, NOL3, JPT1, SMIM10L2B,
CALD1, RAD23B, MAGI3, KLHL14, PEX14, MAPRE2, UCKL1, IGF2BP3, TP53BP1, LMNB1, TMEM214, BMPR1A, GATA4, SPATA6L, PREP, LRIG2, LSG1, USP44, SLC39A13, FOXO3B, ZNF846, NFKBIA, ZBTB38, TMEM126B, DLG2,
FDX2, TSHZ2, ZDHHC22, SPRY1, AASS, PARD3, TMCO6, RASSF5, CDPF1, SYT2, SCARA3, FTSJ1, PLEKHA5, RBMS1, GALM, APRT, GPR160, METTL25B, ISG20L2, FLRT3, CHERP, ANP32E, HSD17B4, PHB2, POLR3G,
MBLAC2, ERCC2, AGPAT5, SLC38A2, DNAJC18, SLC1A3, WDR74, FAM131B, TIMCC, ILF2, PLXNB1, NAT8, MZF1, UBE2D2, HNRNPA3, LAD1, ABR, ZFP91, LPXN, CEP41, RAB4B, NADSYN1, FOXN3, ABLIM1, SKIDA1,
AKIRIN2, TMEM126A, ASXL2, RDH11, GSDME, FBXO7, TSPYL4, DSE, DPH1, SRP9, ANO5, BLMH, MIIP, ZNF507, SPART, PIK3CA, CRK, RGMB, DPP6, PHLDA2, IKZF2, ZNF398, SNRNP70, C1orf198, CERS5,
IBTK, CUX2, BDH1, HABP2, RFX6, ATG9A, ANKZF1, PNPLA7, MRPL41, HNRNPR, GFPT1, OTUD6B, GMDS, SENP5, TNFRSF10D, MCRIP1, ZNF155, TSHZ3, COPB2, PTPRJ, WDR12, CARF, AGT, NADK2, ZNF181,
SEMA4D, REM2, FKBP4, PROS1, FGFR4, MFSD1, CCAR1, DNMBP, MEIS1, SNRPB2, OSTF1, NMRK1, RPS6KA5, DGLUCY, DCAF1, ZNF428, TBCK, AIMP1, SPATA22, SERPINI1, PDCD10, ELP6, TRIM44, RPF2, ANP32A,
TTC14, CXCL1, GARRE1, ADAR, TXLNA, KCND1, PRICKLE2, MGST1, GALNT2, ADAM10, MEF2C, PMAIP1, GSTA4, NUDT15, PM20D2, THAP11, CRHR1, C2CD5, STXBP5, DIPK1A, CXCL2, S100A13, S100A1, MRPS15, PPP1R3D,
FAM217B, IL1RN, GXYLT1, SOX5, BAMBI, PPFIBP1, EED, AGTR1, GTF2B, GDF6, EEF2, PDHA1, KIF27, RELCH, PIGN, PLEC, F11, STRIP1, LIN28B, S100A10, ACTN1, PLEKHG3, ZNF491, DYDC2, PPP6R3,
LOXL4, DZIP1L, SPINK1, CYFIP2, COXFA4L3, DCAF5, SPATA2L, COA3, CNTD1, ANGEL2, TCF7L2, EFHC1, RNF34, MTRNR2L8, YY1, DARS1, HINT3, IRX3, YJU2, TYW2, SAMD5, CCNB1IP1, DPYSL3, ENAH, SH3BP4,
PCM1, CSTF2T, AKR1C3, VIPR2, KLF6, XAB2, SMG7, CDKL5, MCM9, DCP1B, SLC5A7, NTN4, ZNF880, ERFL, SYS1, BTN3A2, RNF125, CBX5, FAN1, SNPH, DAPK2, SMIM13, KIFC3, IQGAP2, RAB37,
ARID2, UTP14C, OAT, STK40, ZNF207, ADGRL2, SPATA1, UBL3, APOC1, RBM8A, GOLT1A, RMND1, DCPH1, SPATA33, MAN2A1, PAIP1, MTERF1, SNTB2, CCDC120, FBH1, TADA2B, CFAP184, GABPA, ATP5PF, MMADHC,
NEURL2, CTSA, GP2, TRPC4, RHOU, RALYL, PAQR9, BCO1, STEAP2, CCDC198, MSH6, PBX1, RBM26, PC, NDUFAF5, ESF1, SAMD11, AMACR, ZC3H15, ARID5B, ARPP21, DDIT4L, GNG4, HBP1, TTC31,
TPGS1, F12, ZC3HAV1, NFAT5, MAGED2, TLE4, GAREM2, NUP42, KDM5B, PJA2, REV3L, MTRNR2L2, COX16, THRA, PKNOX1, CCPG1, PIERCE2, HOXB4, CLN8, GPC1, HMGCLL1, LGI2, FHIP2A, GNAT2, AMPD2,
COG7, TBC1D32, ZNF532, HIP1, CER1, PEMT, PDE4DIP, DTD2, KLF3, HOMER1, ITIH1, SMG1, SIVA1, NDRG2, TMPRSS6, TOMM40L, CBX8, NPAS3, LARP1, ACAA1, CKS2, ARHGEF1, MEMO1, HMCES, RBFOX1,
SPATA2, PLXNA2, TMF1, MN1, CAB39, CACNA2D1, MOGAT1, RUNX1T1, SPACA1, AATF, TREH, ZBED8, IFRD1, SLC22A9, NOL4, KAT7, NPW, VAV2, PHIP, OMA1, DAB1, GTPBP8, ADCK2, GRB2, NR2F2,
POLR3GL, ANKRD34A, ZSWIM7, TTC19, TRAF3IP2, NCDN, KIAA0319L, MTUS2, NAA38, NPAS4, NOP58, DEPDC5, SALL4, PSAT1, SCAND3, EVI5L, NSUN6, ARL5B, ATP11B, SERPINB8, RAD50, MICOS13, HSD11B1L, PIGO, AHCYL2,
TMIE, ALS2CL, NBR1, TIAM1, EPS15, ALDH3A2, TUT1, ATF7IP, RXRG, ITPR2, UBXN8, SMIM15, G6PC1, SLC35A5, ATG3, NFYB, GALNT7, NGEF, ALX4, KCNMB3, SGIP1, DYNLT2, ERMARD, E2F5, TNFSF10,
IQSEC3, ACOT6, COG3, TTPA, SREK1, EID1, PPP1R3F, MED23, SEMA4B, HTR1D, RNF5, AGPAT1, TIPARP, RP2, RAD51, ISCA1, SERPINA11, DNAJC30, BUD23, TANK, FGD4, TNFRSF10A, SCLT1, C4orf33, NT5C3B,
KLHL10, MITD1, KCTD9, KIF2A, EXOC5, AP5M1, ANAPC15, ZNF623, PCGF2, TMEM62, CHST8, CWC22, PDS5B, PLS1, TRIP6, IKZF4, SLC2A10, ZNF585B, SH3BGRL, HMGN5, FAM227B, DTWD1, NUDT8, LAPTM4A, UGT2B10,
HEY1, CFI, RECK, ALDH5A1, OAZ2, ZIK1, FZD3, NR1I2, NAP1L1, ING3, STAG2, DOK5, TADA3, ARPC4-TTLL3, ARPC4, PTGDR2, FGFR2, TGIF2, F13B, MYADM, ATR, CEP70, PCNT, TM2D1, ZNF93,
BEND3, LRRFIP1, NIPAL3, ENSA, GTF3C5, KATNAL2, GTPBP3, ANO8, TFR2, FAT4, LEPROTL1, MRPL42, DUSP10, PSTPIP2, TMPRSS13, KMT5B, ASGR2, NUP155, CAPG, VAMP1, IFNLR1, DHTKD1, PLPPR2, MEOX2, GNAZ,
DUSP4, CREB5, DMC1, TMIGD1, SLAIN2, TCERG1L, PAAF1, COA4, ANO6, ITIH2, BNIP2, EHF, LIPG, ACSL5, ZNF836, LYZ, SAA4, MTOR, PAK6, SLITRK4, MON1B, SPINDOC, MPHOSPH10, SERPING1, R3HDM2,
RPRD2, SETDB2, CAB39L, ROCK1, FGL1, OSBPL6, CLDN14, MBNL1, PARVB, NSUN4, STX17, MELK, WIF1, CFB, CRLF3, IL6ST, RNF114, RPL22L1, CELSR3, FBLN5, SNAP47, JMJD4, SPAG17, PFN2, PDIA4,
LHFPL7, ITFG2, NRXN1, SORL1, PET117, KAT14, TSN, TMEM107, GAST, PHF19, JAML, H4C13, AP3S2, ZNF41, C18orf32, ALX1, USO1, BAIAP2L1, GDI2, CLIC5, ZFYVE26, TMEM71, PHF20L1, TRMO, MS4A8,
PUS10, PEX13, DPP10, MRPL39, CEP55, GP5, FDPS, H3C11, FAM20C, MLST8, PIP4P2, RFTN1, FOXA2, PDHB, THOC1, CCN2, SLC35D2, TWF2, GNAL, PSMB7, SNRPD2, QPCTL, ODAD2, TNFRSF21, ZGRF1,
LARP7, PTDSS1, MTERF3, ARFGAP2, CNOT1, RASSF10, RIMS2, HMGCL, PRPF38A, ORC1, WDR13, SRGAP2, RUMY1, PAXIP1, SAMD13, KCND2, UBL4A, PHF14, SPG7, IFT43, ROBO3, TSR2, NELFCD, ZNF574, NDST3,
SF3B2, RIMOC1, XKR7, ZFP36L1, EXOSC8, JAM2, BAHCC1, CTXN3, PRPF38B, CDK8, PCDHAC2, MARK3, ABHD13, EEIG2, SCN2A, USPL1, HMGB1, RTN4, FBXO33, CEBPA, KCNA1, TOMM70, LNP1, PKP4, MIER3,
ASXL3, DPYSL5, ZNF341, ZNF263, ANGPTL8, RBM12B, PNPLA4, ALG10, RARB, KCNA6, RASAL2, ITGB1BP2, ETNK2, ARHGAP17, SETBP1, EIF3J, RASGRP3, FUT6, DERA, ZFHX4, ADGRD1, KBTBD3, AASDHPPT, AGPAT4, SUPT16H,
EZH2, NIM1K, LRP10, RUMY3, SLC36A1, IFI16, PON1, TRIM71, DAPK1, OSBPL8, GLT1D1, PGC, CFAP43, ADCY3, REP15, TRMT61A, CNPY2, BIK, SMG5, MRPS33, SOX11, LPAR6, ECH1, MSANTD4, SGK2,
PCYT1A, CCNL1, CPNE8, CDC50A, MINK1, MAP2K6, PIK3R2, TOMM20, BRINP3, ARF1, SMARCA4, FRS2, H4C8, RASA1, EPC1, TANC1, ADSS2, RAD52, CORIN, DGCR2, TPK1, NKX1-2, LUC7L3, ZFAND3, TPD52L1,
ASH2L, N4BP3, LEPROT, LEPR, DCX, RGPD2, RGPD1, C2CD4C, ARL1, GRIA3, FPGS, SRGAP2B, RUMY4, KMT5A, HID1, SEPSECS, SEPHS1, TIA1, KIAA0825, NRBP1, ATP1A1, MTREX, IL1RAP, DHX29, CCL20,
ALG5, RSAD2, SREBF2, MYDGF, GRHPR, UGT2A3, CTIF, SPZ1, KLF7, NCOA7, CDH18, GCNT2, DST, DLGAP2, YTHDC2, RHOQ, ATP6V1E2, SND1, C2, TACC2, UNC5A, VNN3P, RBM25, SACM1L, ARMCX5-GPRASP2,
ARMCX5, ANKS1A, FITM1, REPS1, MTMR2, RNF130, MAFB, TMEM200B, PITHD1, ARSL, GJB1, LYSMD2, XPA, IFT74, CCM2, ZNF516, TMEM106B, ITGAV, ZNF26, SFMBT2, SNX3, PRICKLE1, RPL35A, DRC9, ALDH9A1

Factor: ONECUT1 (one cut homeobox 1)
